SOX2 human tf ARCHS4 coexpression
Homo sapiens, Enrichr library ARCHS4 TFs Coexp

Set type: genes whose expression correlates most with the named gene across public RNA-seq samples
Resource: http://amp.pharm.mssm.edu/archs4

Genes (299):
TUBB2B, ZNF618, ZIC2, RBPMS2, POU3F4, HES4, VRTN, NAT14, HES1, MAGED4B, CACNG7, TMEM256, SINHCAF, NES, EXTL3, CECR2, POU2F1, SNRPB2, RPL21, TSPAN11, FAU, NSUN5P2, TRAF4, CDH4, H4C3,
RP4-613B23.5, PCDHGC3, GJC1, SLC7A3, RP11-10G12.2, NTRK2, NR2F2, SYT6, NCAN, HSPE1, E2F3P2, SOX21, RPS23, TCF7L1, FAM181B, HMGB3, NDUFB1, TYRO3, ANOS1, RPL34, SNRPG, PPIG, SOX12, BCAN, PTMA,
ZIC1, RASSF10, MIR9-1HG, PTN, GTF2IP1, HSP90AA1, SPINK9, SBK1, LRRC4B, HMGN5, RBIS, ATP1B2, ZSCAN10, ABAT, RPS14, MYL6B, LRIG1, CSRP2, ZIC5, TEAD2, TSPAN18, RFX4, PTCH1, CFAP210, BEX3,
RPL36A, GPR173, HIP1, NR2F1, DCLK2, OTX1, SNURF, MAGI1, SEMA6A, FGFBP3, RPL31, SNRPD2, POLR2F, MRPS21, RPL9, CTNND2, CDH20, SOX9, CADM4, IGF2BP2, RPL11, CTBP2, AIF1L, DPPA4, COMMD6,
RPL30, MEX3A, COX7C, RP5-994D16.11, CRB2, IGFBP2, MIDN, RPS29, DPYSL4, ABI2, NBEAL1, ZNF48, RPS28, CHCHD3, MEGF10, NCALD, RND2, DHFR, MNS1, MT-ATP8, GAREM2, DIPK1C, POU3F2, SIX3, PLEKHG4B,
RP11-325O24.5, LIN28A, CTXN1, SNRPD1, RPL6P2, POU5F1B, NUCKS1, ORC6, EMC3-AS1, SMARCC1, CCDC181, IL17RD, LRRN1, RPS4Y1, DTX4, ZNF532, CSPG5, RPS25, SRY, NLGN4X, SNRPF, MYH10, CTD-2218G20.1, ZNF738, SEMA5B,
SDK2, SFRP2, GCSH, AC009413.2, PHLPP1, OLIG2, RNF157, RPS27, ANAPC11, MSI2, RPL13A, SRGAP3, NEDD8, EFS, SALL1, RPS27L, ZNF219, ARVCF, MDK, TMEM231, NDUFA3, NTN1, SEPHS1, ADCYAP1R1, WSCD1,
TRIM71, PCGF2, PATZ1, ATP5MC2, PHGDH, USP44, APELA, ZNF462, NLGN3, HNRNPD, DDR1, FGFR1, SEM1, UQCR10, CETN2, OTX2, RGMA, H3-3A, RPL35A, DYNLT2B, EXTL2, BOC, RCOR2, ID4, MTA3,
FZD3, MARCKSL1, TIMM8B, DRAXIN, CBX2, PABPN1, HMGN2P4, QKI, TMEM200C, PMP2, CCDC74B, ZNF423, IGF2BP1, RCN2, NPAS3, METRN, RPS19, NKAIN4, SALL3, GPM6A, DNALI1, NASP, ATP5MJ, ILDR2, EN2,
CKS2, PEA15, NLGN2, NDUFB4, RPLP1, MYEF2, ZSCAN18, KLHDC8A, RPL6, RPL17, RPL41, PSIP1, PODXL, CYP2S1, TCEAL9, SOX1, SALL2, EXOSC8, VANGL2, SDC3, NDUFS5, ALDH7A1, SMOC1, PIMREG, TTYH1,
COL26A1, IRX2, DPYSL3, ROMO1, COXFA4, LRRIQ1, PCLAF, TMEM132C, FZD7, SMO, SALL4, KNOP1, IGDCC3, TMA7, ZNF283, CACHD1, MALSU1, KHDRBS1, GLI2, AUTS2, ACVR2B, ARL3, LRRN2, RAB13, UBL5,
LLGL1, IGF2BP3, CENPV, BUB1B-PAK6, TRIM24, IRX1, ELOB, TMEM258, FOXB1, RPL36, RPS20, TMSB15A, RPL37, KLHL23, WASF3, ATP5MF, FABP7, RPL37A, CCDC74A, RPL39, SELENOW, CNPY1, POU3F3, RPS15AP38
